TCF7 (transcription factor 7)
Homo sapiens, ChEA3 tissue library, ovary

Content: genes co-expressed with the factor in samples of this tissue

Co-expressed genes (300):
PHYKPL, TMC8, RP11-413E6.2, AC003006.7, BGLAP, MRNIP, MKRN5P, ST8SIA1, RP11-382N13.6, ONECUT3, MECP2, HRNR, CCDC12, CLDN20, TP73, PPP5D1P, NLRC3, KMT2D, OR4A17P, LL22NC03-30E12.11, RARRES2P7, CH17-140K24.8, TRIM41, RP5-1120P11.4, DOK2,
WDFY4, MUC6, FAM170B, ANO9, TRMT112P4, PDLIM2, RP11-293D9.2, PDE4A, AP000347.2, FKBP4P8, AC007040.11, PRPF40B, SPATA12, TEKTL1, PPP1R37, C14orf132, DSG1, LA16C-60G3.7, VILL, CNN2P10, PALD1, AF228730.13, FAM86MP, RNPEPL1, TRIM17,
RP11-176H8.1, GDF10, ZNHIT1P1, USE1, BANP, PTCD1, PODNL1, CNKSR1, SLAMF8, MOCS3, RAD17P2, NOL4L, NLRC5, TMEM63A, ARL4AP1, XRRA1, STAG3L3, AC110926.4, MZF1, KCNIP3, KRTAP13-1, E2F3P2, GOLGA2P10, UBA7, SETD1B,
PRMT2IP, METTL21AP1, RP4-785G19.2, ITGAL, NLGN3, DCUN1D2, ZSWIM1, RPL7P41, ZBTB46, KCNK10, EMX1, DEAF1, PPM1F, TBC1D22A, ICOSLG, TMEM130, RP1-164L12.1, CREB5, SLC6A2, HDHD5, KLHL26, PYCARD, RP11-872D17.8, GMIP, SLC1A5,
TPCN2, RP11-629O4.1, FAM47A, CTD-2521M24.4, RABL2A, PLA2G2F, ZNF8, AC011530.4, RP11-536C10.11, SOX18, TANGO2, ABTB1, ACBD4, AC003002.6, RIN3, CBX7, RBM47, GLRA3, MYO15B, RP11-483G21.3, MAP4K1, PRKD2, CD7, ZNF415P1, FKBP4P2,
MNT, D2HGDH, CTD-2583A14.10, TMC5, ELOA3DP, MN1, NHSL2, KDM2B, MAU2, CHRNA7, OR10Q2P, ZNF462, DGKA, MYCBPAP, ING5, EXOC3, CD22, MMRN2, RAB17, TRPV3, CD163, SYTL1, HMGB1P39, GRAP, ARHGEF10L,
RIMS3, SEPTIN3, STAB1, NFATC1, IGSF9, TOP3B, CUL9, KMT2B, ACCS, STK11, PKD1P5, TMEM127, KDM6B, DUOX1, CCDC88C, NBL1, IGHV5-51, ADA2, HES2, DLK1, MICALL2, NFATC2, PLCH2, RP11-384K6.6, PACS2,
MGAT3, STAC3, GFRA2, CD28, RRP7BP, POU2F2, RP11-646I6.3, PIGL, IGHV3OR16-13, SLC39A4, MMP9, MYO1G, SNX22, DNASE1, TNS2, ARHGAP45, ACSBG1, THAP12P6, ERVW-2, ZBED8, CMIP, HLA-H, HLA-DQB2, NANOGP9, RSPO1,
LAGE3P1, CHST5, SH2D3C, KREMEN1, MANSC1, ZNF3, THY1, CD72, SIPA1, CORO1A, SNED1, SEPTIN1, FGD2, TAPBPL, MFSD6L, FCGR2A, RP11-974F13.5, CYBC1, RPL13P4, CD37, PIK3C2B, TRPV1, C6orf132, PSD4, CFAP54,
APLNR, TMEM79, SERINC4, PIK3R6, AF011889.5, TSPAN15, TLR9, PHKA2, NHLRC3, ATXN1, FBLN2, SPOPL, GLRA4, CTD-2540L5.9, FABP5P3, CTD-3035D6.1, SH2D1B, MTERF4, NOTCH1, CIDEC, CFAP74, IFFO1, KLF13, RASA4B, PPP1R12C,
TBC1D10C, LRRC3B, PRDM6, SLC6A12, MED18, ZNF75A, KLHL8, SLC2A11, GIMAP8, SETP4, P2RY11, TYRO3, WASH6P, RP11-506B6.7, NKD1, NPIPA8, PCSK7, GRAMD4, ARHGEF1, SLC35G4, PCDH1, RP11-390P2.2, KIF26B, ANKRD13D, NCOA6,
RASSF4, VEGFA, ZBED1, CNR2, RDH13, SH3TC1, SPECC1, COL16A1, TNK2, BCL11B, ARVCF, PAIP1P1, ADCY3, IL16, TRAPPC9, ARHGEF15, EEF1A1P22, CFAP46, LPO, ACAP1, PTPRCAP, ADAMTS2, RP11-373A6.1, ZNF807P, LRRC74B
